posterior compartment specification (GO:0007388)
Homo sapiens, miEAA, GO Annotations indirect mature

microRNAs (13):
- hsa-miR-320a-3p
- hsa-miR-760
- hsa-miR-26b-5p
- hsa-miR-181a-5p
- hsa-miR-93-5p
- hsa-miR-495-3p
- hsa-miR-497-5p
- hsa-miR-615-3p
- hsa-miR-181b-5p
- hsa-miR-33a-3p
- hsa-miR-98-5p
- hsa-let-7c-5p
- hsa-miR-144-3p
